Gene set: Norovirus Hu/GII.4/gg-12-08-04/2012/KR full_polyprotein 1..1699
Species: Homo sapiens
Database: Enrichr library Virus-Host PPI P-HIPSTer 2020
Set type: human proteins that interact, or are predicted to interact, with a virus or viral protein
Resource: http://phipster.org/

Genes (46):
ABL1 AP2A1 APP ATM BAG3 BRCA1 CBX5 CD8A CSNK2A1 CUL1 CUL3 EGFR ELAVL1 EP300 ESR1 EZR F2 FN1 GRB2 HSP90AA1 HSP90AB1 LILRB1 NPM1 PFAS PLEC
PRSS1 SFN SQSTM1 SRC STAT1 STAT3 SUMO2 TAP2 TERF1 TERF2 TP53 TRAF2 TRIB3 VCAM1 VCP YWHAB YWHAE YWHAG YWHAH YWHAQ YWHAZ
